Organism: Homo sapiens
Source: Enrichr library Azimuth 2023
Set type: marker genes of a cell type
Resource: https://azimuth.hubmapconsortium.org/

Genes (9):
ANKRD36C, BPIFB1, CP, MDK, MSMB, PI3, PIGR, SAA1, TFF3

Gene list: Lung V2 (HLCA)-ann Level 5-Goblet (Bronchial)
